Transcription factor: ELL2 (elongation factor for RNA polymerase II 2)
Species: Homo sapiens
Database: TransmiR v3, ChIP-seq

Level 1: binding at a predicted promoter (52):
hsa-mir-10396a, hsa-mir-12124, hsa-mir-12136, hsa-mir-1224, hsa-mir-1234, hsa-mir-1244-1, hsa-mir-1288, hsa-mir-1293, hsa-mir-1301, hsa-mir-1302-5, hsa-mir-146b, hsa-mir-183, hsa-mir-1909, hsa-mir-3124, hsa-mir-3138, hsa-mir-3143, hsa-mir-3175, hsa-mir-3198-2, hsa-mir-3202-1, hsa-mir-3648-2, hsa-mir-3675, hsa-mir-378i, hsa-mir-4324, hsa-mir-4476, hsa-mir-4540,
hsa-mir-4674, hsa-mir-4746, hsa-mir-4796, hsa-mir-5087, hsa-mir-5188, hsa-mir-564, hsa-mir-568, hsa-mir-583, hsa-mir-6077, hsa-mir-636, hsa-mir-640, hsa-mir-6504, hsa-mir-6515, hsa-mir-661, hsa-mir-663a, hsa-mir-6716, hsa-mir-6756, hsa-mir-6764, hsa-mir-6829, hsa-mir-6854, hsa-mir-6871, hsa-mir-6880, hsa-mir-7155, hsa-mir-760, hsa-mir-7854,
hsa-mir-96, hsa-mir-9898

Level 2: binding at a promoter supported by high-throughput data (49):
- hsa-mir-4461
- hsa-mir-939
- hsa-mir-6748
- hsa-mir-6847
- hsa-mir-4745
- hsa-mir-1180
- hsa-mir-5587
- hsa-mir-4688
- hsa-mir-6793
- hsa-mir-3064
- hsa-mir-92b
- hsa-mir-6894
- hsa-mir-6878
- hsa-mir-614
- hsa-mir-616
- hsa-mir-21
- hsa-mir-4669
- hsa-mir-1226
- hsa-mir-943
- hsa-mir-4707
- hsa-mir-4750
- hsa-mir-6886
- hsa-mir-4485
- hsa-mir-5047
- hsa-mir-3173
- hsa-mir-1304
- hsa-mir-6879
- hsa-mir-6895
- hsa-mir-3940
- hsa-mir-1248
- hsa-mir-6769a
- hsa-mir-3176
- hsa-mir-4723
- hsa-mir-600
- hsa-mir-612
- hsa-mir-6864
- hsa-mir-6766
- hsa-mir-6819
- hsa-mir-4673
- hsa-mir-4452
- hsa-mir-6849
- hsa-mir-3162
- hsa-mir-5187
- hsa-mir-638
- hsa-mir-320a
- hsa-mir-6800
- hsa-mir-4748
- hsa-mir-6865
- hsa-mir-1910
